# REACTOME_DEVELOPMENTAL_CELL_LINEAGES

Organism: Homo sapiens
Source: MSigDB 2026.2.Hs, Reactome pathways

Developmental Cell Lineages

Members (181):
ABCG2, ACTA2, ALDH1A1, ALDH1A3, AMY2A, ANKRD30A, ANXA1, ANXA2, ANXA3, AQP1, AQP3, AQP8, AREG, BHLHA15, C5AR1, CA2, CALML5, CASP14, CCL2, CCR2, CCR5, CD14, CD163, CD24, CD36,
CD44, CD74, CD86, CDH1, CDH3, CEL, CELA2A, CELA3B, CER1, CFTR, CLDN10, CNN1, COL11A1, COL11A2, COL17A1, COL1A1, COL1A2, COL24A1, COL27A1, COL2A1, COL3A1, COL5A1, COL5A2, COL5A3, CPA1,
CPA2, CPB1, CSF1, CSF3, CSN2, CSPG4, CTRC, CTRL, CX3CR1, CXCL8, CXCR4, DLL1, DLX5, DMKN, EGF, EGFR, ELF5, EPCAM, ERBB2, ERICH5, ESR1, FABP5, FCAR, FCGR1A, FCGR3A,
FGF10, FGF2, FGF4, FGF7, FLG, FN1, FOXA2, GATA3, GATA4, GATA6, GJB3, GNMT, GP2, HHEX, HLA-DRA, HNF1B, HOPX, IFNG, IL10, IL1B, IL6, ITGA6, ITGAM, ITGAX, ITGB1,
ITGB4, IVL, KIT, KLK1, KLK5, KLK7, KPRP, KRT1, KRT10, KRT14, KRT15, KRT17, KRT18, KRT19, KRT23, KRT24, KRT5, KRT7, KRT78, KRT8, KRTDAP, LALBA, LAMA1, LAMA2, LAMA3,
LAMA4, LAMA5, LAMB1, LAMB2, LAMB3, LAMC1, LAMC2, LAMC3, LGALS7, LGALS7B, LORICRIN, LRIG1, MFGE8, MME, MUC1, MYH11, NEUROG3, NKX6-1, NUMB, ONECUT1, PDIA2, PDX1, PGR, PLA2G1B, PNLIP,
PNLIPRP2, PRL, PROM1, PRSS1, PRSS3, PTF1A, REG1A, RNASE1, S100A8, S100A9, SBSN, SERPINA4, SHH, SLC4A4, SLPI, SOX17, SOX9, SPINK1, SPINK5, SPRR2A, SYCN, TFAP2A, TFAP2C, TFPI2, TFRC,
TGFA, TNF, TP63, VIM, VTN, YAP1

Exact source: R-HSA-9734767
